# Cardiotoxicity

Organism: Homo sapiens
Source: DisGeNET, curated associations
Class: Injury or Poisoning

Associated genes (13):
- TP53 (tumor protein p53): score 0.50; CTD; 1 papers
- RARG (retinoic acid receptor gamma): score 0.40; CTD; 1 papers
- BCHE (butyrylcholinesterase): score 0.30; CTD; 1 papers
- BMP2 (bone morphogenetic protein 2): score 0.30; CTD; 1 papers
- HBEGF (heparin binding EGF like growth factor): score 0.30; CTD; 1 papers
- NRG1 (neuregulin 1): score 0.30; CTD; 1 papers
- CXCL8 (C-X-C motif chemokine ligand 8): score 0.30; CTD; 1 papers
- NPPB (natriuretic peptide B): score 0.30; CTD; 1 papers
- RAC1 (Rac family small GTPase 1): score 0.30; CTD; 1 papers
- CCL2 (C-C motif chemokine ligand 2): score 0.30; CTD; 1 papers
- TLR2 (toll like receptor 2): score 0.30; CTD; 1 papers
- TNF (tumor necrosis factor): score 0.30; CTD; 1 papers
- MIR208A (microRNA 208a): score 0.30; CTD; 1 papers

UMLS: C0876994
